Barley stripe mosaic virus: curated Gene Ontology annotations
Source: UniProt-GOA
Evidence codes: EXP inferred from experiment; IDA direct assay; IPI physical interaction

ATP hydrolysis activity (molecular function, GO:0016887)
- P04867 (Movement protein TGB1): enables, IDA PMID:8995680; enables, EXP PMID:12069530

identical protein binding (molecular function, GO:0042802)
- P04866 (Capsid protein): enables, IPI with UniProtKB:P04866 PMID:26278173

symbiont-mediated suppression of host RNAi-mediated antiviral immune response (biological process, GO:0140533)
- Q80874 (Suppressor of RNA silencing): involved in, IDA PMID:12438624

symbiont-mediated suppression of host autophagy (biological process, GO:0140321)
- Q80874: involved in, IDA PMID:29848767

host cell cytoplasm (cellular component, GO:0030430)
- P04867: located in, EXP PMID:28872759

host cell endoplasmic reticulum (cellular component, GO:0044165)
- Q80874: located in, EXP PMID:32730331

host cell endoplasmic reticulum membrane (cellular component, GO:0044167)
- P04869 (Movement protein TGB2): located in, EXP PMID:25288925
- P04868 (Movement protein TGB3): located in, EXP PMID:25288925

host cell nucleus (cellular component, GO:0042025)
- P04867: located in, EXP PMID:28872759
